Relations of Homo sapiens GLRX5 in MSigDB transcription factor motif sets, through Pathway Commons

GLRX5 has its expression controlled by DDIT3; NFE2; RFX1; SOX5; SPI1.